Ovarian Hyperstimulation Syndrome
Homo sapiens, Enrichr library DisGeNET

Set type: genes associated with a disease
Resource: https://www.disgenet.org

Genes (36):
- F2 (coagulation factor II, thrombin)
- CGB8 (chorionic gonadotropin subunit beta 8)
- KISS1 (KiSS-1 metastasis suppressor)
- BRD2 (bromodomain containing 2)
- LHCGR (luteinizing hormone/choriogonadotropin receptor)
- BMP15 (bone morphogenetic protein 15)
- IL6 (interleukin 6)
- SERPINF1 (serpin family F member 1)
- PTGS2 (prostaglandin-endoperoxide synthase 2)
- FLT1 (fms related receptor tyrosine kinase 1)
- VEGFA (vascular endothelial growth factor A)
- F5 (coagulation factor V)
- KDR (kinase insert domain receptor)
- MTHFR (methylenetetrahydrofolate reductase)
- CGA (glycoprotein hormones, alpha polypeptide)
- CXCL8 (C-X-C motif chemokine ligand 8)
- ANGPT2 (angiopoietin 2)
- CISH (cytokine inducible SH2 containing protein)
- CYP19A1 (cytochrome P450 family 19 subfamily A member 1)
- NR1H3 (nuclear receptor subfamily 1 group H member 3)
- AMH (anti-Mullerian hormone)
- WNT4 (Wnt family member 4)
- MCL1 (MCL1 apoptosis regulator, BCL2 family member)
- PROK1 (prokineticin 1)
- FSHR (follicle stimulating hormone receptor)
- IL18 (interleukin 18)
- IGF2 (insulin like growth factor 2)
- REN (renin)
- CGB3 (chorionic gonadotropin subunit beta 3)
- VWF (von Willebrand factor)
- HTC2 (hypertrichosis 2 (generalized, congenital))
- LEP (leptin)
- IL2 (interleukin 2)
- SOCS1 (suppressor of cytokine signaling 1)
- CD44 (CD44 molecule (IN blood group))
- CGB5 (chorionic gonadotropin subunit beta 5)
